GAD Gene-Disease Associations
Organism: Homo sapiens
Source: Harmonizome
Gene-disease associations curated from genetic association studies

MLH1, MSH2, MSH6 (colorectal cancer, hereditary nonpolyposis; disease cluster belonging to disease group cancer (Genetic Association Database))
ACE, AGT, AGTR1 (henoch-schoenlein purpura; kidney diseases; nephrotic syndrome; proteinuria; purpura, schoenlein-henoch; disease cluster belonging to disease group unknown (Genetic Association Database))
HLA-DRB1, IL6 (giant cell arteritis; polymyalgia rheumatica; temporal arteritis; disease cluster belonging to disease group cardiovascular (Genetic Association Database))
KRAS (colorectal neoplasms; pancreatic neoplasm; pancreatic neoplasms; disease cluster belonging to disease group cancer (Genetic Association Database))
ACP1, ADA (diabetes mellitus, insulin-dependent; diabetes mellitus, type 1; malaria; disease cluster belonging to disease group immune (Genetic Association Database))
CYP11B2 (small artery compliance; disease cluster belonging to disease group unknown (Genetic Association Database))
AGT, KAT2B (coronary disease; coronary heart disease; coronary restenosis; disease cluster belonging to disease group cardiovascular (Genetic Association Database))
MTHFR (arteriosclerosis; hyperhomocysteinemia; disease cluster belonging to disease group cardiovascular (Genetic Association Database))
IL1B, IL2, IL6 (bone mineral density ; osteoporosis; disease cluster belonging to disease group metabolic (Genetic Association Database))
F2, F5, MTHFR (eclampsia; pre-eclampsia; protein c deficiency; protein s deficiency; thrombophilia; disease cluster belonging to disease group reproduction (Genetic Association Database))
ABCC2, UGT1A9, UGT2B7 (low mpa exposure and acute rejection in mmf/tacrolimus-treated kidney transplant patients; disease cluster belonging to disease group unknown (Genetic Association Database))
F5, ICAM1, PROC, THBD (cardiovascular diseases; thrombosis; disease cluster belonging to disease group cardiovascular (Genetic Association Database))
GAA (delayed onset of glycogenosis type ii.; disease cluster belonging to disease group other (Genetic Association Database))
BTBD9, MAP2K5, MEIS1, SKOR1 (nocturnal myoclonus syndrome; restless legs syndrome; tourette syndrome; disease cluster belonging to disease group unknown (Genetic Association Database))
HLA-C, HLA-DRB1 (arthritis, psoriatic; arthritis, reactive; psoriasis; disease cluster belonging to disease group immune (Genetic Association Database))
GSTM1 (aflatoxin-related hepatocarcinogenesis; disease cluster belonging to disease group cancer (Genetic Association Database))
SERPINE1 (plasminogen activator; plasminogen activator inhibitor-type 1; disease cluster belonging to disease group metabolic (Genetic Association Database))
SLCO1B1 (gastrointestinal diseases; precursor cell lymphoblastic leukemia-lymphoma; disease cluster belonging to disease group unknown (Genetic Association Database))
LTC4S (carotid artery diseases; cerebrovascular disorders; stroke; venous thrombosis; disease cluster belonging to disease group cardiovascular (Genetic Association Database))
ADRB2 (increased body weight and dyslipoproteinaemia involving triglyceride-rich lipoproteins; disease cluster belonging to disease group metabolic (Genetic Association Database))
IL10, TNF (hepatitis, alcoholic)
CLCN5, CLTRN (genetic diseases, x-linked; kidney diseases; oculocerebrorenal syndrome; disease cluster belonging to disease group developmental (Genetic Association Database))
CDKN2A (melanoma; neoplasms, multiple primary; skin neoplasms; disease cluster belonging to disease group cancer (Genetic Association Database))
MTHFR (hemorrhagic and ischemic stroke; disease cluster belonging to disease group cardiovascular (Genetic Association Database))
PTPN1 (diabetes or impaired glucose tolerance; disease cluster belonging to disease group metabolic (Genetic Association Database))
HLA-A, HLA-B, HLA-C, HLA-DPB1, HLA-DQB1, HLA-DRB1 (graft-versus-host disease; psoriasis; celiac disease; disease cluster belonging to disease group immune (Genetic Association Database))
VWF (von willebrand diseases)
NAT2 (plasma glucose concentration; disease cluster belonging to disease group metabolic (Genetic Association Database))
ADD1, AGT, AGTR1, APOE, SORL1 (cerebral hemorrhage; cerebral hemorrhages; cerebrovascular disorders; hypertension; disease cluster belonging to disease group cardiovascular (Genetic Association Database))
TP53 (metaplasia; precancerous conditions; disease cluster belonging to disease group unknown (Genetic Association Database))
